Organism: Rattus norvegicus
Source: Alliance of Genome Resources disease annotations
Evidence codes: IAGP association of genotype and phenotype; IEA electronic annotation; IEP expression pattern; IMP mutant phenotype

Associated genes (23):
- Adamts16 (ADAM metallopeptidase with thrombospondin type 1 motif, 16): implicated, IMP (Adamts16<em1Bj>) PMID:24983376; IMP (Adamts16<em1Bj>) PMID:32037220; IMP PMID:24983376; 1 more
- Akp3 (alkaline phosphatase 3, intestine, not Mn requiring): implicated via orthology, IEA based on PHO8 (Sce)
- Alpi (alkaline phosphatase, intestinal): implicated via orthology, IEA based on PHO8 (Sce)
- Alpl (alkaline phosphatase, biomineralization associated): implicated via orthology, IEA based on PHO8 (Sce)
- Alpp (alkaline phosphatase, placental): implicated via orthology, IEA based on PHO8 (Sce)
- Anxa5 (annexin A5): marker, IEP PMID:19376566
- Ar (androgen receptor): implicated via orthology, IEA based on AR (Hsa)
- Casp3 (caspase 3): marker, IEP PMID:29606031
- Esr1 (estrogen receptor 1): marker, IEP PMID:20951417
- Fas (Fas cell surface death receptor): marker, IEP PMID:29606031
- Gata4 (GATA binding protein 4): implicated via orthology, IEA based on GATA4 (Hsa)
- Gfer (growth factor, augmenter of liver regeneration): marker, IEP PMID:17918708
- Hoxd13 (homeo box D13): implicated via orthology, IEA based on HOXD13 (Hsa)
- Hsf1 (heat shock transcription factor 1): marker, IEP PMID:21480429
- Htra2 (HtrA serine peptidase 2): marker, IEP PMID:16563141
- Igf1r (insulin-like growth factor 1 receptor): marker, IEP PMID:7473418
- Insl3 (insulin-like 3): implicated via orthology, IEA based on INSL3 (Hsa), Insl3 (Mmu)
- Kdm5a (lysine demethylase 5A): marker, IEP PMID:24679876
- Msx1 (msh homeobox 1): marker, IEP PMID:18222913
- Ngf (nerve growth factor): marker, IEP PMID:22490502
- Rxfp2 (relaxin family peptide receptor 2): implicated via orthology, IEA based on RXFP2 (Hsa)
- Sts (steroid sulfatase): marker, IEP PMID:2576297
- Syne2 (spectrin repeat containing nuclear envelope protein 2): implicated, IAGP PMID:26502805

Further genes annotated to more specific terms (2):
- Alx4 (ALX homeobox 4)
- Colec11 (collectin sub-family member 11)

Disease: cryptorchidism
A developmental defect in which a TESTIS or both TESTES failed to descend from high in the ABDOMEN to the bottom of the SCROTUM. Testicular descent is essential to normal SPERMATOGENESIS which requires temperature lower than the BODY TEMPERATURE. Cryptorchidism can be subclassified by the location of the maldescended testis.
Identifier: DOID:11383
Synonyms: Abdominal Cryptorchidism; Bilateral Cryptorchidism; Cryptorchidism, Unilateral Or Bilateral; Cryptorchism; Inguinal Cryptorchidism; Undescended Testes
Parent terms: is a disorder of sexual development; is a testicular disease
Child terms with annotated genes: 3MC syndrome 2 (1); frontonasal dysplasia 2 (1)
